Organism: Mus musculus
Source: Enrichr library MGI Mammalian Phenotype 2017
Set type: genes associated with a phenotype

Genes (14):
Prg2, Muc5b, Crlf2, Serpine1, Ltc4s, Il4ra, Tslp, Cysltr1, Ptgdr, Havcr1, Cd300lf, Foxp3, Tbx21, Mecom

Gene set: MP:0002405 respiratory system inflammation
